Organism: Rattus norvegicus
Source: Gene Ontology annotations
Aspect: biological process
Evidence codes: IEA electronic annotation; ISO sequence orthology

Genes annotated directly (2):
- Bcl11b (BCL11 transcription factor B): involved in, ISO
- Foxn1 (forkhead box N1): involved in, IEA; ISO

GO term: lymphoid lineage cell migration into thymus
The movement of a lymphoid lineage cell (also called a lymphoid lineage restricted progenitor cell) into the thymus. Lymphoid lineage cells enter and exit the thymus several times as part of this process.
Identifier: GO:0097535
Synonyms: lymphoid lineage restricted progenitor cell migration into thymus
Parent terms: is a lymphoid lineage cell migration
